abnormal body length
Mus musculus (genes given as human orthologs), Harmonizome dataset MPO Gene-Phenotype Associations

any anomaly in the measure of the head and trunk (head, thorax and abdomen) in the rostral-caudal direction (Mammalian Phenotype Ontology, MP_0001256)

Link: http://www.informatics.jax.org/searches/Phat.cgi?id=MP:0001256
Set type: phenotype
Association: gene-phenotype associations from phenotyping studies of knockout mice
Measurement: association by various assays depending on phenotype

Genes (223):
ARID5B SMS GHR DNM3OS TWSG1 IRS1 PPP5C RAF1 ASIP THRA FGF23 CSNK2A1 ANKRD26 ASS1 ANKRD11 CLIP2 PNPLA8 APOE BMP6 HTR2C GNPTAB DAAM2 SOCS2 CLPP TCEAL9
ATR HCN2 GUSB NSUN2 ASPA CNOT3 ABHD5 STAT3 PAPSS2 SLC20A2 IL1R1 RYR1 DYRK1A EIF4H NGFR SERINC1 PRLHR EYA3 SLC16A1 TPD52L2 AKT2 TACC3 MRAP2 PRKG2 TNIK
DLL3 ID4 COL1A1 RDH16 MFSD2A DOCK7 POMC LIN28A GHRH EHD1 STK36 GNAS NKX3-2 ADAM17 PHEX BAZ1B SLC38A10 ANKH WNT5A DMBX1 SLC35D1 HFE NEK1 UNC79 TCF4
DGAT2 IGF2BP1 PTPN11 INSIG1 MED22 EVC DLL1 TRAF6 SOD2 NPPC LEP ITGB1BP1 DNASE1L2 MYCN PITX3 CPAP CEP19 UBB MEX3C TXNDC2 FGL1 IL6ST OPA3 LTBP1 COL2A1
RPL38 SPPL3 HES7 PIK3CA WNT3A CSGALNACT1 LRIG1 KAT14 DLG1 NUP133 GIGYF2 MIB2 IGF1 TSHR MC3R STRA6 THRB SMG1 MESP2 ALDH1A2 PRMT3 DSE NDC1 ESR1 MAPK8
STARD4 GLCE NACAD SPRED2 LFNG POFUT1 NPR3 TSN KL FTO RPS6KA3 CDO1 RHOBTB3 MYO7A USP24 PRCP UBE3B NEGR1 LTA ARRDC3 GPER1 DEGS1 BBX SELENOP MC4R
SURF1 GRB2 SMPD3 RAB6B ITGB1 CBX7 HES1 ROR2 PHF2 UBA2 SOS1 HTR6 TMEM119 NFXL1 XPNPEP1 ACAP3 MARK2 IFT20 ST14 DRD2 PSEN1 CFL2 TNF SAMD4A PAPPA2
PPP1R3A FGFR3 FZD9 CBX5 GCG NR2E1 HAND1 TBX18 CXCL14 CBFA2T2 GATM TBX6 INPPL1 MIGA2 AQP7 CPE BNIP3L PLCB1 G6PC3 LEPR NRN1 TRAF4 BMPER PLVAP TPH2
PAPPA NDUFS4 PIAS2 FGF21 ESR2 SIM1 DYM ATF4 KMT5B AXIN1 FAM20C SLC13A5 SMARCAL1 NPR2 HSPG2 MYSM1 PAX6 CLDN7 PMM2 ACSL3 RIPPLY2 VIPR2 STC2
